# Decreased CD8-positive, Naive Alpha-Beta T Cell Number MP:0013435

Organism: Mus musculus
Source: Enrichr library MGI Mammalian Phenotype Level 4 2024
Set type: genes associated with a phenotype
Resource: http://www.informatics.jax.org/

Genes (46):
- Cd3e (CD3 antigen, epsilon polypeptide)
- Gmds (GDP-mannose 4, 6-dehydratase)
- Zc3h8 (zinc finger CCCH type containing 8)
- Grk6 (G protein-coupled receptor kinase 6)
- Prkdc (protein kinase, DNA activated, catalytic polypeptide)
- Pnp (purine-nucleoside phosphorylase)
- Ptpn6 (protein tyrosine phosphatase, non-receptor type 6)
- Lmbr1l (limb region 1 like)
- Jak3 (Janus kinase 3)
- Tnfrsf9 (tumor necrosis factor receptor superfamily, member 9)
- Trp53bp1 (transformation related protein 53 binding protein 1)
- Themis (thymocyte selection associated)
- Stk4 (serine/threonine kinase 4)
- Cd8b1 (CD8 subunit beta 1)
- Dcaf12 (DDB1 and CUL4 associated factor 12)
- Dock8 (dedicator of cytokinesis 8)
- Il2rb (interleukin 2 receptor, beta chain)
- Rag1 (recombination activating 1)
- Lig4 (ligase IV, DNA, ATP-dependent)
- Zap70 (zeta-chain (TCR) associated protein kinase)
- Rasgrp1 (RAS guanyl releasing protein 1)
- Plag1 (pleiomorphic adenoma gene 1)
- Diaph1 (diaphanous related formin 1)
- Nckap1l (NCK associated protein 1 like)
- Ppp3cb (protein phosphatase 3, catalytic subunit, beta isoform)
- Rorc (RAR-related orphan receptor gamma)
- Ikzf1 (IKAROS family zinc finger 1)
- Rac2 (Rac family small GTPase 2)
- Xrcc5 (X-ray repair complementing 5)
- Casp8 (caspase 8)
- Plcg2 (phospholipase C, gamma 2)
- Stat1 (signal transducer and activator of transcription 1)
- Ptprc (protein tyrosine phosphatase receptor type C)
- Dock2 (dedicator of cyto-kinesis 2)
- Klk10 (kallikrein related-peptidase 10)
- Tap2 (transporter 2, ATP-binding cassette, sub-family B (MDR/TAP))
- Vav1 (vav guanine nucleotide exchange factor 1)
- Cog6 (component of oligomeric golgi complex 6)
- Atm (ataxia telangiectasia mutated)
- Apbb1ip (amyloid beta precursor protein binding family B member 1 interacting protein)
- Nwd2 (NACHT and WD repeat domain containing 2)
- Nfkb1 (nuclear factor of kappa light polypeptide gene enhancer in B cells 1, p105)
- Bach2 (BTB and CNC homology, basic leucine zipper transcription factor 2)
- Inpp5d (inositol polyphosphate-5-phosphatase D)
- Lepr (leptin receptor)
- Dicer1 (dicer 1, ribonuclease type III)
